# BET1

Organism: Homo sapiens
Source: miEAA, miRTarBase mature

microRNAs (2):
- hsa-miR-155-5p
- hsa-miR-744-5p
